GO term: respiratory system process
Species: Mus musculus
Database: Gene Ontology annotations
Description: A process carried out by the organs or tissues of the respiratory system. The respiratory system is an organ system responsible for respiratory gaseous exchange.
Identifier: GO:0003016
Synonyms: respiratory gaseous exchange
Parent terms: is a system process; part of respiratory gaseous exchange by respiratory system
Child terms with annotated genes: diaphragm contraction (5); mucociliary clearance (13)
Aspect: biological process
Evidence codes: IGI genetic interaction; IMP mutant phenotype

Genes annotated directly (24):
- Adam29 (a disintegrin and metallopeptidase domain 29): acts upstream of or within, IMP PMID:38966569
- Adh5 (alcohol dehydrogenase 5 (class III), chi polypeptide): acts upstream of or within, IMP PMID:15919956
- Ap3b1 (adaptor-related protein complex 3, beta 1 subunit): acts upstream of or within, IGI with Ap3b1 PMID:12777251
- Bloc1s6 (biogenesis of lysosomal organelles complex-1, subunit 6, pallidin): acts upstream of or within, IMP PMID:19381131 | involved in, IMP PMID:19381131
- Ccbe1 (collagen and calcium binding EGF domains 1): acts upstream of or within, IMP PMID:24733830
- Col6a1 (collagen, type VI, alpha 1): acts upstream of or within, IMP PMID:19114551
- Dcaf11 (DDB1 and CUL4 associated factor 11): acts upstream of or within, IMP PMID:38301772
- Ecel1 (endothelin converting enzyme-like 1): involved in, IMP PMID:10400672
- Fkrp (fukutin related protein): acts upstream of or within, IMP PMID:29571322; IMP PMID:29625576; IMP PMID:30150693
- Flt4 (FMS-like tyrosine kinase 4): acts upstream of or within, IMP PMID:24733830
- Hipk2 (homeodomain interacting protein kinase 2): acts upstream of or within, IGI with Hmga1 PMID:31582725
- Hmga1 (high mobility group AT-hook 1): acts upstream of or within, IGI with Hipk2 PMID:31582725
- Hoxa5 (homeobox A5): acts upstream of or within, IMP PMID:9441679
- Hps1 (HPS1, biogenesis of lysosomal organelles complex 3 subunit 1): acts upstream of or within, IGI with Hps1 PMID:12777251
- Jag2 (jagged 2): acts upstream of or within, IMP PMID:9531541
- Kdm6a (lysine (K)-specific demethylase 6A): acts upstream of or within, IMP PMID:22949634
- Ndn (necdin, MAGE family member): acts upstream of or within, IMP PMID:10508517
- Ndufs4 (NADH:ubiquinone oxidoreductase core subunit S4): acts upstream of or within, IMP PMID:26824698; IMP PMID:28327638
- Rab3a (RAB3A, member RAS oncogene family): acts upstream of or within, IMP PMID:11359932
- Selenon (selenoprotein N): acts upstream of or within, IMP PMID:23325319
- Stk40 (serine/threonine kinase 40): acts upstream of or within, IMP PMID:23293024
- Tcf15 (transcription factor 15): acts upstream of or within, IMP PMID:8955271
- Ywhaz (tyrosine 3-monooxygenase/tryptophan 5-monooxygenase activation protein, zeta polypeptide): involved in, IMP PMID:29118970
- Zfand5 (zinc finger, AN1-type domain 5): acts upstream of or within, IMP PMID:17143286

Further genes annotated to more specific terms (17):
- Adrb2 (adrenergic receptor, beta 2)
- Ccdc88c (coiled-coil domain containing 88C)
- Cfap221 (cilia and flagella associated protein 221)
- Cfap43 (cilia and flagella associated protein 43)
- Cfap54 (cilia and flagella associated protein 54)
- Ddit3 (DNA-damage inducible transcript 3)
- Dnah9 (dynein, axonemal, heavy chain 9)
- Gaa (glucosidase, alpha, acid)
- Nek10 (NIMA (never in mitosis gene a)- related kinase 10)
- Odad4 (outer dynein arm complex subunit 4)
- Spag16 (sperm associated antigen 16)
- Spag6l (sperm associated antigen 6-like)
- Spef2 (sperm flagellar 2)
- Stard7 (StAR related lipid transfer domain containing 7)
- Tnnc1 (troponin C, cardiac/slow skeletal)
- Ttll1 (tubulin tyrosine ligase-like 1)
- Vangl1 (VANGL planar cell polarity 1)
